Gene list: g
Species: Drosophila melanogaster
Database: FlyEnrichr library KEGG 2019
Set type: genes taking part in a curated pathway

Genes (52):
- CG13510 (uncharacterized protein)
- CG42566 (uncharacterized protein)
- Vha16-2 (Vacuolar H[+] ATPase 16kD subunit 2)
- Tsp39D (Tetraspanin 39D)
- Chc (Clathrin heavy chain)
- CG15117 (uncharacterized protein)
- Cln3 (Cln3)
- MFS10 (Major Facilitator Superfamily Transporter 10)
- Lerp (lysosomal enzyme receptor protein)
- Npc1b (Niemann-Pick type C-1b)
- Npc1a (Niemann-Pick type C-1a)
- Vha16-5 (Vacuolar H[+] ATPase 16kD subunit 5)
- CG13516 (uncharacterized protein)
- CG17134 (uncharacterized protein)
- CtsK2 (Cathepsin K2)
- CG42565 (uncharacterized protein)
- Vha16-4 (Vacuolar H[+] ATPase 16kD subunit 4)
- cm (carmine)
- LManI (Lysosomal alpha-mannosidase I)
- VhaSFD (Vacuolar H[+]-ATPase SFD subunit)
- Ect3 (Ectoderm-expressed 3)
- CG10474 (uncharacterized protein)
- CG31661 (uncharacterized protein)
- VhaPPA1-1 (Vacuolar H[+] ATPase PPA1 subunit 1)
- Vha16-3 (Vacuolar H[+] ATPase 16kD subunit 3)
- CG3376 (uncharacterized protein)
- CG6508 (uncharacterized protein)
- LManV (Lysosomal alpha-mannosidase V)
- CG13511 (uncharacterized protein)
- CG30059 (uncharacterized protein)
- VhaPPA1-2 (Vacuolar H[+] ATPase PPA1 subunit 2)
- CG8646 (uncharacterized protein)
- Vha16-1 (Vacuolar H[+] ATPase 16kD subunit 1)
- Hexo2 (Hexosaminidase 2)
- Gba1a (Glucocerebrosidase 1a)
- VhaAC45 (Vacuolar H[+] ATPase AC45 accessory subunit)
- Hexo1 (Hexosaminidase 1)
- CG7049 (uncharacterized protein)
- Sap-r (Saposin-related)
- cathD (cathepsin D)
- Tsp29Fa (Tetraspanin 29Fa)
- CG6656 (uncharacterized protein)
- Mvl (Malvolio)
- CtsL3 (Cathepsin L3)
- LManVI (Lysosomal alpha-mannosidase VI)
- Hgsnat (Heparan-alpha-glucosaminide N-acetyltransferase)
- beta-Man (beta-Mannosidase)
- CG18858 (uncharacterized protein)
- Gal (beta galactosidase)
- Cln7 (Cln7)
- Gba1b (Glucocerebrosidase 1b)
- Ids (Iduronate 2-sulfatase)
